Synaptic term: regulation of ATP metabolic process in the presynapse
Species: Homo sapiens
Database: SynGO expert annotations, shown on human orthologs
Parent terms: under ATP metabolic process in the presynapse

Genes annotated directly (1):
- CNR1 (cannabinoid receptor 1): (Intact tissue, Genetic transformation, Whole-cell patch clamp, Biochemical fractionation) PMID 22388959
